# tRNA (guanine(46)-N7)-methyltransferase activity

Organism: Arabidopsis thaliana
Source: Gene Ontology annotations
Aspect: molecular function
Evidence codes: IBA biological aspect of ancestor; IEA electronic annotation; ISS sequence or structural similarity

Catalysis of the reaction: guanosine46 in tRNA + S-adenosyl-L-methionine = N7-methylguanosine46 in tRNA + S-adenosyl-L-homocysteine.

Genes annotated directly (2):
- AT5G17660 (tRNA (guanine-N-7) methyltransferase): enables, IEA
- AT5G24840 (tRNA (guanine-N-7) methyltransferase): enables, IEA; ISS; IBA

Identifier: GO:0008176
Synonyms: tRNA (guanine(46)-N7-)-methyltransferase activity; tRNA (guanosine(46)-N(7))-methyltransferase activity; tRNA (guanosine(46)-N7)-methyltransferase activity; tRNA (guanosine(46)-N7-)-methyltransferase activity
Parent terms: is a tRNA (guanine) methyltransferase activity
